Disease: dilated cardiomyopathy 1M
Species: Danio rerio
Database: Alliance of Genome Resources disease annotations
Description: A dilated cardiomyopathy that has material basis in mutation in the CSRP3 gene on chromosome 11p15.
Identifier: DOID:0110449
Synonyms: CMD1M
Parent terms: is a monogenic disease; is a dilated cardiomyopathy
Evidence codes: IEA electronic annotation

Associated genes (1):
- csrp3 (cysteine and glycine rich protein 3): implicated via orthology, IEA based on CSRP3 (Hsa), Csrp3 (Mmu)
